Gene set: SNU1040
Species: Homo sapiens
Database: Harmonizome dataset CCLE Cell Line Gene CNV Profiles
Description: cell line derived from large_intestine (Cancer Cell Line Encyclopedia)
Set type: cell line
Association: gene-cell line associations by copy number variation of gene across cell lines
Measurement: copy number variation by microarray

High copy number (8):
GNG2, LINC00620, RAB40A, KIR2DL3, RAF1, NRCAM, FAM225A, FAM225B

Low copy number (100):
LGALS7, THRB, ABCC8, ZFP2, BICD1, KCNJ11, DHX33, HS3ST4, STX18-AS1, MLH1, MIER2, SEPTIN9, ARID5B, CDH23, ARVCF, LRRFIP2, ADK, LYPD6B, CHST11, SLC5A12, LIN7C, BBOX1, CCDC34, BDNF-AS, FIBIN,
BDNF, FSHB, ARL14EP, MUC15, MIR610, KCNA4, RNU6-16P, KIF18A, LGR4, DCDC1, IMMP1L, FANCF, CCDC179, GAS2, MPPED2, SVIP, UPK3B, METTL15, SLC17A6, ANO5, EDA, ANO3, LDHA, SAA1, SAA3P,
SAA4, SAAL1, SAA2-SAA4, LOC494141, MRGPRX3, SAA2, SRP9, PRMT3, HTATIP2, DBX1, MRGPRX4, KCNC1, MYOD1, TPH1, LDHAL6A, TMEM86A, MISFA, SPTY2D1, IGSF22, UEVLD, TSG101, USH1C, MIR4694, LOC100126784, MIR4486,
LDHC, MRGPRX2, GTF2H1, FDPSP2, C11orf58, NAV2-AS5, PIK3C2A, ELP4, HPS5, ZDHHC13, DTX2, NUCB2, NCR3LG1, OR7E14P, SERGEF, CSRP3, E2F8, RPS13, SLC25A21, SLC6A5, DMBT1, GPC5, NAV2-AS4, SOX6, POTEF
